# tRNA N2-guanine methylation

Organism: Candida albicans SC5314
Source: Gene Ontology annotations
Aspect: biological process
Evidence codes: IEA electronic annotation

The process whereby a guanine in a tRNA is methylated at the N2 position of guanine.

Genes annotated directly (1):
- TRM1 (tRNA (guanine26-N2)-dimethyltransferase): acts upstream of or within, IEA

Identifier: GO:0002940
Parent terms: is a tRNA methylation
